L-Arginine:glycine amidinotransferase deficiency
Homo sapiens, Orphanet rare diseases and associated genes

L-Arginine:glycine amidinotransferase (AGAT) deficiency is a very rare type of creatine deficiency sydrome characterized by global developmental delay, intellectual disability, and myopathy.

Identifier: ORPHA:35704
Parent terms: is a Creatine deficiency syndrome; is a Neurometabolic disease

Associated genes (1):
- GATM (glycine amidinotransferase): disease-causing germline mutation(s), PMID:20301745
